# endurance

Organism: Homo sapiens
Source: Harmonizome dataset GeneRIF Biological Term Annotations
Set type: biological term
Association: gene-biological term associations from literature-supported statements describing functions of genes
Measurement: association by literature curation

Genes (80):
IL15, AKT1, ACTN3, NPPB, ATP2A1, EIF4EBP1, NFE2L2, HRH1, MSTN, NOS3, ACE, PTX3, ADIPOQ, GH1, HRH2, CRP, PPARD, IL17A, ADRB1, TFB1M, CHRM2, GHRL, ACSL1, ADORA2A, TNNI3,
VEGFA, HIF1A, EEF2, PLIN2, OXT, CETP, IL6, ABRA, MIR126, SLC6A4, PPP3CA, IGFBP3, PPP3R1, VEGFC, PER3, ACE2, TBC1D4, ESRRA, PRKAA2, CKM, TFB2M, NDUFV2, CS, ATP2A2, SOCS3,
IGFBP1, LEPR, ADRB2, AMPD1, AGT, TFAM, ADRB3, AVP, GABPA, BDNF, FABP2, SLC16A1, KDR, PLIN5, IGF1, PPP3R2, BDKRB2, GNB3, SLC2A4, INS, TFRC, PPARA, FABP4, HAMP, COL5A1,
ACACB, PPARGC1A, MAOA, TNF, SOD2
